# glycogen storage disease I

Organism: Rattus norvegicus
Source: Rat Genome Database disease ontology annotations
Evidence codes: ISO sequence orthology; TAS traceable author statement

A glycogen storage disease that is characterized by severe hypoglycemia and hepatomegaly caused by the accumulation of glycogen. Affected individuals exhibit growth retardation, delayed puberty, lactic acidemia, hyperlipidemia, hyperuricemia, and in adults a high incidence of hepatic adenomas.

Genes annotated directly (4):
- Ass1 (argininosuccinate synthase 1): ISO from ClinVar PMID:11708871
- G6pc1 (glucose-6-phosphatase catalytic subunit 1): ISO from ClinVar PMID:10094563; ISO from CTD PMID:7573034
- Mmab (metabolism of cobalamin associated B): ISO from ClinVar PMID:24033266
- Slc37a4 (solute carrier family 37 member 4): TAS PMID:9822626; ISO from ClinVar PMID:10923042

Identifier: DOID:0081329
Synonyms: deficiency of glucose-6-phosphatase; Gierke's disease; Gierke disease; glucose-6-phosphatase deficiencies; glucose-6-phosphatase deficiency; glucosephosphatase deficiencies
Parent terms: is a glycogen storage disease
Child terms with annotated genes: glycogen storage disease Ib (1); glycogen storage disease Ic (1); glycogen storage disease Ia (3); Glucose-6-Phosphate Translocase Deficiency (1)
